# PMC4808020-oncotarget-07-0593-s004.xls-GBM Vs NormalBrain Down-Reg-GeneSymbol

Organism: Homo sapiens
Source: Enrichr library Rummagene signatures
Set type: gene sets mined from supplementary tables of open-access papers
Resource: https://rummagene.com/

Labelled down (1409):
GPR88, ENTREP2, MINDY3, ALDH5A1, UPF2, EFR3A, ATP5IF1, CCDC85B, KRAS, PURA, GABRG2, PRMT8, LIG4, FGFR3, RAP1GDS1, DOCK3, GABRB1, MAL, RFPL4A, NAV3, TERF2IP, FAM131B, PI4KA, ATP6V1H, GPR6,
CYRIA, NR3C2, MT2A, LDOC1, NAGPA, MBOAT7, CPEB1, CDK17, NR4A2, SFXN3, PKIA, SULT1A1, AP1S1, ATMIN, NPTXR, CLASP2, GLUD1, SYBU, NPY, RUSC2, ECPAS, TMEM151B, ASS1, RUFY3, MSRB2,
NCAN, PRKACB, PIK3R1, DIXDC1, OCA2, SCN3A, MGLL, WDR37, TMCC2, RNF128, LIMCH1, SLC1A2, STX7, ABLIM3, TSPYL5, P4HTM, WBP2, SLC8A2, MYO16, MPPE1, INPP5F, DNAJB14, WDR7, L1CAM, AK5,
SGSM2, ZNF248, FXYD6, KCNJ4, SH3GLB2, AKR1C3, BEND5, TUSC3, RAB6A, PTPRR, FGF14, SHC3, MATR3, CELF2, DOCK9, CRHBP, MYO5A, MBNL2, ENPP2, PLD3, CPE, ARPP21, SLC1A6, PTPRT, KLHL3,
KIT, RASGRP1, FTO, GRIA1, FLRT2, NRN1, ALDH6A1, GPRC5B, NRXN3, RCAN2, DRD1, NPTX2, GNAL, MLLT3, BRINP2, ATP2B2, AP3M2, PJA2, GAS7, GABRA4, EIF4ENIF1, GRK3, CABP1, SECISBP2L, AP2M1,
DUSP22, CDH22, NECAP1, TAC1, PRNP, ITPR1, MINK1, STMN1, SLITRK2, DUSP8, ECHS1, HMGCS1, CCDC177, GNAZ, STAT4, ACACA, GALNT14, CXCL14, DYNC1I1, TMEM268, TRIM37, ADARB2, UBE2M, SIRPA, OPA1,
LRRC8B, DCTN1, NDRG3, KCNAB2, ENO2, RIMS2, SNAPC5, FLRT3, CTNNA2, GUCY1A1, DNM1, TRIM23, PPM1H, LRRTM2, EFHD1, ASIC2, PHYHIP, KBTBD11, SSTR2, RHOT1, MYRIP, PDYN, PAIP2B, PGRMC1, BAIAP3,
CKB, HPCAL4, CAMSAP2, PIP5K1C, CAMTA2, FIG4, ATP6V0E2, DGKB, HECTD4, KLK7, ELAVL2, ELAVL4, TMEFF1, RPRM, CCL4L1, AKTIP, MLF2, KIAA0319, SCAMP1, SOX10, SERPINI1, H2AC25, DGKZ, IDH3A, SLC27A2,
SSX2IP, DUSP26, MAPK9, STAU2, PDP1, PENK, CCDC92, SCG2, RAP1GAP2, SLC66A2, MATK, ARHGEF9, LMTK1, PHACTR1, EIF1B, RALYL, CACNA2D2, SULT4A1, SUSD4, CDK5, TTC3, AKR1C2, HIGD1A, FKBP4, MT1X,
MADD, IDS, TCF25, FOCAD, ANKH, ZNF536, GREM2, KLHL2, DAPK1, PLK2, TSC22D1, RAP2A, SUCLA2, MZT2A, MAP3K9, DZIP3, LYRM9, PIGZ, INPP4A, VPS26A, IQSEC2, CDK5R1, MAP2K1, NUDT11, ZFYVE21,
NME5, ATP1A3, MAPK1, SLIT2, STMN2, CDC42BPB, GRB2, PTPRN, RAB26, PTPRM, RAB40AL, ARF3, GLUD2, HOMER1, HPCAL1, MPHOSPH8, DNM3, ACTN2, THTPA, NAP1L2, SORCS3, NEBL, BTBD3, ETNPPL, WIF1,
UGP2, PDZRN4, CACNA2D3, TLN2, NRXN1, TOMM70, STX1A, GRIA3, MAPRE3, ATP5F1C, PPP1R17, PGAM4, SLIT1, PRKAR1B, MAPT, MBP, BNIP3, CABYR, PPFIA4, PPP2CA, SNN, RAPGEF4, PPP2R1A, SCAMP5, PLEKHB2,
SREBF2, DNAJA1, RPS6KA2, RFPL4AL1, TOMM20, CRMP1, NDUFAB1, SNU13, SULT1A4, ATP6V1C1, BDNF, NEFH, MORF4L2, LRPPRC, MAP3K4, ATXN1, ANXA11, DPYSL4, EPCAM, PTK2B, PITPNB, ATP8A2, NEUROD6, ATP2B1, SV2C,
FHL2, CRYZL1, MAPK8IP2, TBC1D9, FGF12, WNT10B, SEPTIN4, CACNB2, MCF2, HERC1, FBXO2, DCAF6, ARHGEF4, RTN2, MEF2C, CPNE6, CNTN1, CELSR3, KIF3A, MOG, BLCAP, KATNB1, ZFAND1, ARHGDIG, REPS2,
KIFBP, CNTNAP1, PRKCB, HSP90AB1, CHN2, STOML1, PEG3, TRHDE, ATXN10, CLSTN1, MAP2K4, ACYP1, VSNL1, RUNDC3B, ATP6V1D, GFRA2, SPOCK3, SNPH, SNAP25, PNMA1, LHPP, YWHAB, DYNLL1, TMEM59L, CSGALNACT1,
EIPR1, PARM1, FGF13, NT5DC3, DNAJC12, CA11, SV2B, CSRNP3, NDST3, ATP1B1, MOAP1, LGI1, SLC17A6, SATB1, SYN2, GABARAPL3, RRAGA, SLC25A12, VAMP1, USP46, KHDRBS2, RPH3A, MADCAM1, PPP3CB, PCDH9,
SLC17A7, RND1, DTX4, FAM13A, RTL8C, PDE2A, PPP3CA, SPOCK1, CAMK2B, EFHD2, CTNND2, NMNAT2, GSTM1, DIPK1A, CDH12, DKK3, POPDC3, USP11, GAD2, CRH, ENTPD6, LARP6, PID1, ERBB4, PER2,
TTC9, KCNS1, ATP6V0A1, RAB40A, TAGLN3, ACSL6, FAAH, RAP1GAP, ELAPOR1, ACOT7, PRSS3P2, DLGAP1, GABBR1, ATP6V0C, MTMR6, PSMD1, LCMT1, FBXW7, NPTX1, RASL10A, SLC25A23, HDAC5, CDC40, TIMM23B, CNTN6,
SORBS2, DMXL2, SST, DOP1A, CALB1, PSD3, EPHB6, UQCRB, WWC1, ABCG4, INPP5A, CUEDC2, GRIA2, ASTN1, SEC14L5, NIPSNAP3A, PRSS2, CIT, SULT1A2, ANXA3, WFDC1, FABP6, RAB6C, NRIP3, CCL4,
SMAD7, NTRK3, EPHA5, WDR47, TTLL7, ISCU, SLC6A15, SPATA2, SLC30A9, MPP1, IFIT1, PHLPP2, CACNA1A, BBLN, TMEM70, ST8SIA3, AMPH, FXYD6P3, PLCL1, MCTP1, SRD5A1, FAM149A, CNTN2, HTR2A, SH3BP5,
DYNLT3, ST6GALNAC5, CACNG2, NOLC1, BCL11B, OGA, MAST3, FRMPD4, PREPL, CHL1, ADCY2, SLC38A1, VDAC2, CCL4L2, C2CD2L, PFKP, RETREG2, HSD17B6, PLLP, AASDHPPT, CAMK4, NET1, RGL1, PLEKHA1, GPD1L,
REEP5, GABRA3, NDUFB8, CERT1, PGAM1, ULK2, SYNE1, ATP6V0D1, HSPA8, TM2D3, FBXO41, ANO3, MAP1B, EVI2A, NALF1, DLGAP2, REEP1, BEX3, GRAMD1B, MAT2B, NKRF, FBXL15, LHX2, CELSR2, QDPR,
CEND1, ROGDI, OLFM1, PPP1R16B, PGBD5, ME3, KIF5A, PVALB, RAPGEF2, ADRA2A, COX7A1, FAM50B, PLCB1, RHOBTB2, EPB41L1, FAM131A, GDI1, CALY, FUT9, SNAP91, MSANTD3-TMEFF1, TUBB3, SYNJ1, SYT1, RGS20,
MXI1, PPP1R7, GLS, PCSK1N, ATP2A2, SNCB, CORT, SNTG1, MICU1, GABARAPL1, OPTN, SYN1, ATP13A2, RTN1, LUZP1, FDFT1, CACNB3, VIPR1, CDK5R2, PNMA8A, ATP6V1B2, GABRB3, CAMTA1, YPEL1, PAQR6,
GPR17, MAGEH1, RASL11B, KCNK1, PLCL2, TSPYL2, APLP1, ACTL6B, PFKM, HCFC1R1, WAC, AP2A2, DIP2C, SNCG, TRIM2, COX7A2L, CAMK2N1, CAMK2G, GMFB, CACNA1I, CAMK1D, CRLF1, PTPRD, TPPP, LARGE1,
ENPP4, PLEKHB1, RIPOR2, PARP2, GABRA1, MAP7D1, PAK5, PDPK2P, ZBTB18, GSTM5, DYNC1LI1, KCNAB1, NDRG4, TF, RTL8A, ATP2C1, CDS1, ASRGL1, BEX1, SCAI, NGRN, TUBA4A, PPFIA2, MOBP, ADGRB3,
TESC, CA4, OGDHL, MTUS2, BCL2L2, ANKRD34C, RNF208, CNKSR2, ALDH2, DDHD2, NUAK1, PCDH8, KIAA0930, CALM3, PEG10, BCAS1, CRY2, TMEM160, CERS6, SELENOW, NECAB2, CYP26B1, BSN, LDB2, NRXN2,
MTX2, MNT, NINJ2, AVPI1, TYRP1, PLA2G4C, DENND5B, P2RX5, BEX4, RTL8B, DDA1, EEF1A2, CHD5, ATP6V1E1, HIVEP2, PDHA1, TSPOAP1, MACIR, RFPL3, BLTP1, HBQ1, SYP, FAM13B, KCNK10, SLC12A5,
ME1, DIRAS2, STAM, TSPYL6, CACYBP, DLG4, STK39, RASA1, PRKCQ, CLDN10, RPS6KA5, DNM1L, ASPA, FHOD3, TBPL1, UBE2B, OTUB1, MPRIP, C1D, PTBP2, FXYD7, SYNGR3, NTM, PAIP1, HS3ST2,
PTGES2, SCD, ALCAM, PDE8B, CHGA, HOPX, NNAT, ARPC5L, STMN4, NRGN, TPD52L1, CD200, TMEM35A, NSF, LANCL1, SLC25A4, PPIP5K1, VAMP2, BMERB1, TRIM8, SNCA, LHX6, ICAM5, B3GAT1, RABGAP1L,
PCMT1, FA2H, NBL1, ITPK1, ZMAT4, FSD1, PLXNA1, RAB6B, ARL2, TNNT1, HACD3, RANGAP1, DGKI, RBFOX2, KLC1, BASP1, SYNDIG1, CA10, YWHAH, AGAP1, CCKBR, RIMS1, MAG, SLC25A22, PIP4K2C,
HSPH1, RNF220, RNF6, GNG3, RETREG1, TRIM36, CUL2, FAM184A, HAGH, ATP9A, CSTF2T, ZNF804A, EFNB3, RAB11FIP5, KLC2, ATXN7L3B, MAPK3, VDAC3, CUX2, DHRS9, NEFM, CYFIP2, INSIG1, KCNN1, FLRT1,
DDN, PAK3, RFK, HARS1, MAP1A, PLPPR1, GDE1, HTR2C, HBD, RALGPS1, BCL11A, PPP1R13B, PALM, NOL4, GPM6A, SLITRK5, TRIM44, SYN3, CALM1, RAPGEF5, CACNG3, NUDT10, KCNJ6, CNP, CHRDL1,
KIF1B, CTNNBIP1, MRAS, EIF4A2, SLC1A1, FBXO9, CAMKV, GHITM, TCP1, MTCH1, PINK1, ARHGAP44, AKAP6, GNAO1, S100A1, BEGAIN, SLC25A44, PNOC, CDH8, FASN, UQCRFS1P1, ASB13, TNNI3K, DENND4B, NPTN,
SHISAL1, RUNDC3A, NCDN, KALRN, ARHGAP32, CCP110, NBEA, FBXO34, RAB40B, MAP7, PITRM1, GNAQ, UGT8, TSC1, CNNM1, RAB3GAP1, MC4R, ATP5MJ, LRRTM4, SPOCK2, PEA15, SIDT1, ISCA1, GPRASP1, PDPK1,
ATP2B4, RFPL2, CYP46A1, ENTPD3, GOT1, DIO2, CREBL2, HLF, CACNB1, STXBP1, MEGF9, TAC3, PRKCZ, NDEL1, EPS15, RNF144A, GABRD, NLK, DSP, SLC1A4, ATP8A1, SEPTIN6, PGRMC2, PNMA2, MAPK10,
RTN4, PIP4K2A, RNF103, CDK14, FAM107A, PIP4K2B, CAP2, NCAM1, SC5D, SPINT2, FRY, YPEL5, SULT1A3, CCSER2, AHNAK2, COBL, RAB15, CBX7, ZMIZ2, LZTFL1, ERC2, SNX10, GDAP1L1, SOSTDC1, RAB11FIP2,
FKBP1B, OXCT1, SLC25A14, RANBP6, FBXL2, NEDD4L, HPCA, DLG2, UNC13A, SYT13, INA, RALGAPA1, KCNMA1, TERF2, PDXK, EGR4, SERINC1, ADAM23, MICAL2, NEFL, ST18, LMO4, KIF3C, NISCH, SLC25A28,
DDX24, AKR1C1, PPEF1, TMX4, TSR2, ZNF365, FEZF2, TMEM14A, UCHL1, RAPGEFL1, RELN, ALDOC, SH3GL2, BAIAP2, KCNV1, CACNB4, WSB2, TACC2, XK, TFPT, ABHD14A, PTPN4, CHST1, ADD3, IQSEC3,
FAM234B, SPTAN1, LMO3, AKR1C4, CSRP1, RNFT2, ADCY1, GLS2, CEP68, KLK6, MEAF6, FAIM2, CRYM, TYRO3, TMEM183A, CNTNAP2, ARL8B, CAMK1G, ADGRB2, KIAA0513, TSPAN13, BIN1, FAM171A1, DDX25, ACSBG1,
GRM1, GABRA2, ENC1, DUSP3, MCF2L, MDH1, HSPA12A, AUH, PAK6, ADGRL3, MRTFB, SPTBN2, B4GALT6, OXR1, ASPHD1, PPL, ACTR1A, LRP1B, ADARB1, ENTPD4, USP25, UROS, UBE2V2, SERPINF1, CADPS2,
MTMR9, CDH13, MSMO1, TULP4, PDE1A, CALB2, BUB1B-PAK6, HBB, SIK3, HDGFL3, RNF41, DOC2A, SYNGR1, PPA1, RGS4, FAM20B, GFOD1, PLPPR4, SOBP, YARS1, PTPRO, RBFOX1, APOD, DLG3, WFDC2,
ANKS1B, KIF21B, VDAC1, SHTN1, NCALD, PPP3R1, UBQLN2, MAST1, BTBD8, PLP1, NELL2, AKAP5, RB1CC1, SPRYD7, HDDC2, CHST15, KIF1A, PRSS3, GUCY1B1, ACVR1B, RASAL1, ANK3, CBX6, ACYP2, ABHD10,
ATP6V1A, TACC1, PGAP4, GABRA5, CLSTN2, STYK1, HECW1, PKP4, KCNA4, KCNB1, SLC41A3, ACTR10, NSG1, TCEAL1, NPY1R, ZMYND11, CCNA1, GPR153, RBP4, ANXA7, NCS1, HMGCR, ANKRD46, ATP6V1G2, VCPKMT,
PPME1, INPP1, RIT2, OMG, SLC4A1AP, SYNJ2, MPP2, SLIT3, DEAF1, TOGARAM1, PPP2R2B, LDB3, SELENBP1, MYOM2, SERINC3, PPP1R1A, NDRG2, GPR22, NDUFA8, SLC6A1, CAPN3, CX3CL1, GNB5, SEC61A2, LY6E,
FGF9, RGS7, GNB1, PRKAR2B, EGR3, OAT, SMYD2, TUBG2, GRM3, MAPRE2, SCN3B, STUB1, PEX5L, MYT1L, B3GALT2, HMOX2, SLC30A3, SCG5, AGTPBP1, SMPX, VTI1B, ANK2, RNF187, LAMP5, PRKAR1A,
SHANK2, TPD52, TUBB2A, PPP1R9A, TSPYL4, SEMA4A, KLHL26, LPCAT4, WASF1, STXBP5L, SHOC2, PTPRN2, PAFAH1B1, EPB41L3, DCTN3, CCDC28A, CMAS, R3HDM2, CAMSAP1, AKAP11, SCN8A, MYH10, EHD3, STXBP6, HERC2,
RNF11, IFIT1B, PAK1, MMD, PTH2R, NSG2, SSBP3, CDH9, LY6H, KIAA1549L, SORL1, PIN1, CDKN2D, KRT17, HPRT1, KCND3, TBC1D30, DNAL4, ASNS, SEMA4D, ATRNL1, SV2A, PRSS1, PRPH2, FAM169A,
SLC24A2, DHCR24, TMEM242, SCG3, SEZ6L2, NIPSNAP3B, RIMS3, KCNC1, KLHDC2, MAPK8IP3, IPCEF1, AACS, ABR, TTBK2, GLRX2, SCN2A, RTF1, NELL1, NR1D2, STUM, TUBGCP4, GCC2, BEX2, USP12, BSCL2,
THRA, OPCML, CHN1, PPP1R12B, PEBP1, ARNT2, ACO2, RTN3, TUBB4B, PIP5K1B, RUSC1, SEMA4F, NTRK2, MICOS10-NBL1, PARD6A, ADAP1, NOS1AP, FPGT-TNNI3K, IL1RAPL1, RUNX1T1, VIP, CISD1, RPRD1A, HK1, R3HDM1,
CD83, EVL, PTGDS, UQCRFS1, ZDHHC14, PEX11B, KLHDC3, AKT3, KIFAP3, TSPAN5, AGPAT4, AP3B2, CEP170B, CDH18, PFDN2, CAMK2A, CASD1, ATP1A2, DCLK1, RIMBP2, TCEA2, PRRG1, MAP2, WASF3, CAMKK2,
CADM3, RAB6D, ETS2, PYGM, PIK3CB, CHGB, LIN7B, ZFPM2, KIF5C, TOLLIP, TLE5, FABP3, PJA1, PCLO, RPS6KA4, EFNA3, APP, NAPA, GUK1, COPS4, YWHAZ, PPP2R5B, LETMD1, KCNJ3, GRM7,
NDN, PPP1R3C, PFN2, SMARCD3, GOT2, CLCN6, APOO, PTPRK, DUSP2, CLIP3, SPTBN1, PCSK2, ALDH1A1, CLTB, TIMM23, RAB2A, RNF146, DYNC1H1, G3BP2, JPH3, TBR1, RYBP, ACTR3B, HSPA2, GPC5,
NAP1L3, CHRM3, ITFG1, RAB33A, MZT2B, ELOVL4, RNASE1, RAB3B, ARHGEF17, NDUFA5, GRIN2A, NTSR2, SYT5, ARPP19, MGST3, OSBPL1A, CLDND1, GAD1, MYCBP2, SLC2A6, FXYD1, PRDM2, EPHA4, AJAP1, KIAA0232,
GRM5, DAAM2, PCSK1, ZC2HC1A, IQSEC1, MAPK6, SRPK2, KCNQ2, ITPKA, SPIN1, APBA2, CDH10, ENSA, SUMO3, CCK, CBFA2T3, CPLX2, GNAI1, MFSD6, MARK4, HSPB3, AAK1, DMTN, ADGRL1, SOD1,
TSPAN7, SYT17, DNAJC6, GABBR2, ABHD6, ZSCAN18, CLCN4, HSP90AB3P, PCP4, GRIN1, TIAM1, GLRB, EMX2, KCNK3, SRGAP3, ELMO1, XYLT1, DDAH1, SEH1L, MOB4, TIMM17A, MLLT11, KCNK12, RFPL1, NSMF,
FRS3, TSPYL1, SLC9A6, SH3GL3, PITPNA, RYR2, THY1, RAB3A, TMEM183BP

Study: PMC4808020
